Gene set: GOMF_HISTONE_H4_DEMETHYLASE_ACTIVITY
Species: Homo sapiens
Database: MSigDB 2026.2.Hs, GO molecular function
Description: histone H4 demethylase activity
Exact source: GO:0141058

Members (8):
- KDM7A (lysine demethylase 7A)
- RAD23A (RAD23 nucleotide excision repair protein A)
- RAD23B (RAD23 nucleotide excision repair protein B)
- RSBN1 (round spermatid basic protein 1)
- PHF2 (PHD finger protein 2)
- JMJD6 (jumonji domain containing 6, arginine demethylase and lysine hydroxylase)
- KDM1A (lysine demethylase 1A)
- PHF8 (PHD finger protein 8)
